# OTX2 (orthodenticle homeobox 2) (part 3 of 7)

Organism: Homo sapiens
Source: UniBind robust binding sites
Method: ChIP-seq peaks with a well-placed motif match, within 1000 bases of a transcription start site; from most of the collection's experiments

Genes with a site, most supported first, continued:
ASB18, AC023787.1, PLCB4, ENSG00000273998, RBBP9, BCL2L1-AS1, TPX2, ENSG00000289492, TTLL9, AL049539.1, AL121583.1, CDK5RAP1, ENSG00000288878, GDF5, RNU4-40P, EPB41L1, AL133419.1, SRSF6, ENSG00000288000, AL161937.1, AURKA, CSTF1, APCDD1L-DT, LINC01718, ATP5PF,
HEMK2, GRIK1, TIAM1-AS1, GART, HLCS-AS1, ENSG00000232608, S100B, AC007663.4, MIR6817, XBP1, Z93930.2, AC004882.3, LIMK2, LL22NC03-13G6.2, ACO2P1, APOL3, ENSG00000201078, ST13, LOC124906209, ENSG00000224771, NPM1P23, LINC01811, DDTP1, RPL7AP83, ZNF35,
ZNF501, CCDC12, THOC7-AS1, ARL13B, PROS1, NFKBIZ, ENSG00000244652, LSAMP, PARLP1, RPN1, MIR5704, PLOD2, PLSCR4P1, AC112770.1, AC131211.1, PHC3, RNU6-1120P, CPN2, XXYLT1, KIAA0232, AC073848.1, ENSG00000249930, ZBED11, ENSG00000288606, PACRGL,
PI4K2B, ENSG00000205794, AC096586.1, CORIN-AS1, CHIC2, ENSG00000287534, AC110809.1, ENAM-AS1, ART3, ENSG00000289379, PLAC8, ENSG00000248019, ENSG00000278151, SNCA, AC096585.1, MIR3684, LAMTOR3, AP1AR, ZGRF1, LARP7, SCLT1, ENSG00000248715, RFPL4AP4, PLRG1, PDGFC,
NUDT19P5, LOC101928007, KLHL2, AC079768.4, ENSG00000271538, MIR4455, CCT5, ATPSCKMT, TRIO, LOC100533677, AC008766.1, AC008875.1, PART1, RNU6-661P, ENSG00000271714, POLK, ZBED3, ENSG00000250330, ENSG00000251450, MEF2C-AS2, MCTP1, RHOBTB3, HINT1, RAPGEF6, ATP6V0E1P1,
DDX46, TGFBI, SMAD5, ENSG00000274934, ENSG00000275646, ENSG00000277524, PCDHAC2, AC010223.1, ENSG00000288892, GRXCR2, ARHGEF37, GABRA6, ENSG00000251018, ENSG00000248996, AL355336.1, SYCP2L, TMEM170B, MYLIP, KIAA0319, H4C5, BTN3A2, GUSBP2, H3C11, HCG22, DDX39B,
ENSG00000284829, PRRT1, PPT2, PPT2-EGFL8, LOC100507547, ENSG00000285085, BAK1, NUDT3, ILRUN, BRPF3, ENSG00000246982, SRSF3, TBC1D22B, TMEM217, TMEM217B, TFEB, ATP6V0CP3, LOC105375082, RN7SK, RPL7AP34, AL132875.2, RN7SKP110, COQ3, SNX3, CEP57L1,
FAM229B, RNF146, ENSG00000219284, HBS1L, LOC124901405, AHI1-DT, RNA5SP221, TFB1M, LINC02901, LOC112267969, AL139393.2, ELFN1, ENSG00000230914, USP42, ANKMY2, HOXA2, SCRN1, AC008080.3, AC006033.2, ENSG00000188185, PPIA, SUN3, AC073349.4, AC069280.1, EIF4H,
ENSG00000224134, ELAPOR2, PEX1, RBM48, ENSG00000278388, TECPR1, ZNF789, MCM7, AP4M1, NAMPT, MIR6132, ENSG00000213310, CALD1, FMC1, FMC1-LUC7L2, MOXD2P, TRBV26, MIR548F4, DUSP4, ENSG00000247134, IKBKB-DT, EYA1, STAU2-AS1, CNGB3, ENSG00000253118,
POP1, RIDA, SLEAR, NDUFB9, TATDN1, ST3GAL1, ENSG00000261220, GRINA, MTCO1P11, LOC105375971, ENSG00000234360, AL159169.2, CER1, TOPORS, TZMP1, ENSG00000288684, ENSG00000288949, CREB3, MIR6853, ZCCHC7, LOC105376034, AL161457.1, HNRNPK, AGTPBP1, NAA35,
MIR4670, TRMO, STX17, ENSG00000255145, HSDL2, MIR181A2HG, GARNL3, SLC2A8, PTRH1, ENSG00000224988, MED22, QSOX2, MIR4770, EIF1AX-AS1, MED12, TP73, LINC02606, CENPS, CENPS-CORT, AL139424.1, ENSG00000237301, RAP1GAP, AL445648.1, ARID1A, ENSG00000290006,
SNORA44, SNORA61, AL136115.1, ZBTB8A, RPL12P45, PSMB2, UTP11, HPCAL4, ENSG00000215893, ZNF691, ZNF691-DT, ENSG00000288955, AL358075.1, ATPAF1, FAF1, EPS15, TXNDC12, FGGY, TM2D1, AL353771.1, ANKRD13C, ANKRD13C-DT, ST6GALNAC5, LRRC8D, ABCD3,
AC118469.2, SLC44A3-AS1, LINC01708, KCNA2, RNU7-70P, DCLRE1B, AP4B1, H2AC21, SETDB1, LYSMD1, ENSG00000163156, TDRKH, TDRKH-AS1, PGLYRP4, LTAP1, ARHGEF11, SLAMF9, LINC01133, ATP1A4, RPSAP18, NDUFS2, AL031275.1, SCYL3, AL021026.1, PRRC2C,
C1orf220, ENSG00000289432, AL161734.2, NPL, IVNS1ABP, GLRX2, B3GALT2, ZNF281, LOC101929305, NAV1, SNORA70H, RPL10P4, KDM5B, BTG2, BTG2-DT, HHAT, DTL, INTS7, AC138393.3, ENAH, ENSG00000282111, MAP10, COA6, COA6-AS1, AL161640.1,
AL732292.2, SNORA14B, ACTN2, FMN2, ADH5P3, SMYD3, AL390294.1, USP6NL, CDC123, PTER, VIM, ENSG00000277563, ARHGAP12, ENSG00000226200, PRKG1, ENSG00000180221, VPS26A, LRIT2, LRIT1, ZFYVE27, ENTPD7, AL133353.1, CUEDC2, LOC102724351, GSTO1,
PRDX3, EEF1AKMT2, ENSG00000258539, APBB1, AC021269.3, NAV2, SLC17A6, SLC17A6-DT, PHF21A, DDB2, FAM180B, LBHD1, BSCL2, LINC02723, ENSG00000279093, CDK2AP2, ENSG00000289343, NUDT8, UNC93B1, LIPT2, LIPT2-AS1, SERPINH1, EMSY, EMSY-DT, PICALM,
SRSF8, MMP13, CRYAB, ENSG00000254638, H2AX, TBCEL, MIR100HG, ENSG00000149557, ENSG00000151067, ENSG00000272921, C12orf57, RNU7-1, HSPD1P12, RIMKLB, EPS8, MIR3974, ZKSCAN7P1, PLEKHA5, AC008250.1, ST8SIA1, DNAI7, ETFRF1, RASSF8, SSPN, ITPR2,
TM7SF3, FAR2-AS1, ALG10B, PLEKHA8P1, AC009464.1, AC004241.4, COX14, AC074032.1, AC025259.1, NPFF, AC078778.1, ZNF385A, AC027287.2, ERBB3, PA2G4, ENSG00000144785, CNPY2, ENSG00000257288, USP15, MIR6125, AVPR1A, RAP1B, ENSG00000289173, RN7SL804P, LGR5,
ENSG00000236333, BBS10, BTG1, CEP83-DT, VEZT, NUP37, PARPBP, TDG, ENSG00000288744, AC089983.2, AC079851.1, ENSG00000277715, TCP11L2, CORO1C, IFT81, PPP1CC, ENSG00000279925, PLBD2, CLIP1, MTRFR, MIR5188, TNFRSF19, HSPH1, RFC3, NUFIP1,
GPALPP1, DLEU2, ENSG00000223458, MIR3665, LINC00410, ENSG00000223298, MBNL2, AL136964.1, ATP11AUN, GRK1, CCNB1IP1, PIP4P1, TRAV41, TRAJ59, TRAJ60, IRF9, AL136295.7, RNU6-8, AL133304.1, ENSG00000289903, ENSG00000258998, ENSG00000258537, GCH1, DLGAP5, ENSG00000279392,
L3HYPDH, ENSG00000258556, MNAT1, MAX, PIGH, RAD51B, ENSG00000275630, ENSG00000242488, ADCK1, AC009396.2, AL049775.3, ENSG00000258380, TTC7B-AS2, RPS6KA5, AL049836.2, FMN1, EMC7, PGBD4, AC078909.2, ENSG00000262560, ENSG00000259602, LEO1, RFX7, TEX9, SNAPC5,
UACA, ARIH1, AC127520.1, ENSG00000289200, ZNF598, ECI1, NAA60, ENSG00000263212, ENSG00000263029, FBXL19, FBXL19-AS1, LOC388282, FHOD1, ENSG00000262141, AC020978.6, ENSG00000279621, CPHXL, VAT1L, ENSG00000289067, LOC101928392, ENSG00000205018, ENSG00000261226, EIF5A, KCTD11, ENSG00000271002,
GAS7, PIGL, RPL13P12, MFAP4, AC002094.2, PROCA1, RHBDL3, SLFN12L, AC006449.1, PSMD3, MSL1, CASC3, ENSG00000278954, DHX8, ETV4, MPP2, UBTF, ENSG00000288877, MYL4, HOXB3, MIR3185, IGF2BP1, AC091133.3, FAM117A, AC005920.1,
AC005920.3, TOM1L1, ENSG00000261882, SCPEP1, TUBD1, RPS6KB1, SCARNA20, BCAS3, SNORD104, SNHG25, SNORA50C, ENSG00000281311, HELZ, KPNA2, MIF4GD, MIF4GD-DT, GRB2, TMEM94, LLGL2, RNU6-227P, JMJD6, METTL23, AC021683.5, CYTH1, LOC124904076,
THOC1, ENSG00000263884, AP005432.1, AP001269.4, ENSG00000267239, ENSG00000279275, TRAPPC8, AC009831.1, ZNF397, ZNF24, LINC01902, SETBP1, SMAD7, C18orf32, AC100778.2, AC100778.3, MIR1539, PMAIP1, SERPINB13, CDH19, FBXO15, TIMM21, MRPL54, MPND, CHAF1A,
VMAC, ENSG00000267314, RFX2-AS1, ADAMTS10, AC008734.2, DNM2, MIR638, ENSG00000269693, BRME1, CC2D1A, ENSG00000266913, AP1M1, AC020911.3, C19orf44, MRPL34, ENSG00000273654, ZNF738, AD001527.1, LINC00665, SIPA1L3, SIRT2, NFKBIB, AC011462.4, ZNF155, ZNF234,
ENSG00000289428, TRAPPC6A, BLOC1S3, C5AR1, ENSG00000259108, CARD8, CARD8-AS1, GRIN2D, CYTH2, LOC105372430, MAMSTR, SNRNP70, DKKL1, RPL13A, AC008750.5, ENSG00000228323, PPP6R1, FIZ1, ZNF772, ENSG00000268163, ENSG00000268266, ZNF544, ENSG00000283515, ADI1, LOC124907725,
TAF1B, VSNL1, ENSG00000224361, DNAJC27, DNAJC27-AS1, RPS2P15, MEMO1, CYP1B1-AS1, ZFP36L2, AC093732.1, MSH2, FOXN2, ENSG00000235937, RNA5SP93, ENSG00000233891, REL, REL-DT, AC007880.1, LOC100421347, ATOH8, UNC50, COA5, ENSG00000235319, GCC2-AS1, MCM6,
DARS1-AS1, ZEB2-AS1, ENSG00000275372, ENSG00000232606, ACVR2A, LYPD6, GPR155, ENSG00000226853, CHROMR, NEUROD1, AC005540.1, RNU7-45P, ICA1L, UNC80, CPS1-IT1, RPL37A, RPL37A-DT, DIRC3, TMBIM1, PLCD4, BCS1L, ZNF142, CT75, COL4A4, MFF,
MFF-DT, ITM2C, PTMA, ATG16L1, COPS8, COPS8-DT, MIR6811, ING5, NSFL1C, PRNP, RPS4XP2, AL136460.1, SMIM26, ENSG00000284776, RALY, RALY-AS1, AHCY, MIR1289-1, FER1L4, RBM39, CNBD2, MAFB, MRGBP, RNGTTP1, SCAF4,
MRAP-AS1, SON, LINC01426, HMGN1, AP001626.1, AP001053.1, RRP1, LINC00896, KIAA1671, RNU6-1219P, ASCC2, RPL3, SNORD43, CYB5R3, MIR3619, TBC1D22A, TRCR1, AC018809.2, FANCD2, ENSG00000291078, HDAC11, HDAC11-AS1, SATB1, ENSG00000231304, TOP2B,
RBMS3, UBP1, ACVR2B-AS1, EIF1B, ENTPD3-AS1, ENSG00000223797, ENSG00000232354, IP6K2, QRICH1, USP19, ARF4, ENSG00000272146, PTPRG, UBA3, GXYLT2, DIMT1P1, PLCXD2, WDR5B, ENSG00000242531, WDR5B-DT, ROPN1, STAG1, STAG1-DT, RAP2B, AC117394.2,
ENSG00000289885, ENSG00000239443, SLITRK3, RNU2-20P, PRKCI, RNU6-1233P, LINC00578, ENSG00000270321, ZNF639, LINC02052, HES1, ENSG00000289385, ENSG00000225742, RUBCN, DOK7, BOD1L1, MIR5091, SEPSECS, ENSG00000281501, LOC100533708, PGM2, ENSG00000260519, AC096586.2, GNPDA2, SCFD2,
TMEM165, REST, GRSF1, COX18, RN7SL127P, PCAT4, ENSG00000270842, ENSG00000260641, H2AZ1, ENSG00000245322, SLC9B1, PPA2, RPL34, RPL34-DT, ENSG00000260526, TIFA, ANK2, NDST3, SNHG8, SNORA24, USP53, ENSG00000178636, PGRMC2, RAB33B, MGST2,
LSM6, AC104083.1, C4orf46, GALNT7-DT, LOC100131553, NSUN2, SRD5A1, MTRR, FASTKD3, LINC02112, CDH12, ENSG00000288579, DNAJC21, ENSG00000249092, C5orf34, AC114956.1, ARL15, ENSG00000288957, LOC124900976, HMGN1P17, NDUFB4P2, ENSG00000273701, ENSG00000275634, TNPO1, AC116337.4,
ENSG00000289924, AC099554.1, AC009126.1, RIOK2, AC008883.3, MTND5P10, FBN2, MTND5P11, HSPA9, YIPF5, TCERG1, CSNK1A1, HNRNPA3P7, MRPL22, SGCD, CCNJL, MIR3912, STK10, TRIM41, SNORD96A, WRNIP1, FARS2, LYRM4, ADTRP, ENSG00000145979,
ENSG00000289257, ENSG00000289958, GPLD1, GMNN, ZKSCAN4, WASF5P, DDX39B-AS1, PRRC2A, ENSG00000289375, DDAH2, SLC39A7, RXRB, ENSG00000285064, SMIM40, RPS10, LINC01276, FOXP4, FOXP4-AS1, SLC29A1, CILK1, SMAP1, RIMS1, LOC105377858, RPL26P20, TPBG,
ENSG00000286875, ENSG00000286562, HDAC2, SERINC1, ENSG00000279114, PTPRK, ENSG00000289190, L3MBTL3, TAAR2, ENSG00000223586, ENSG00000234147, AL359382.1, TAB2, AL450344.1, IQCE, LOC107986760, ENSG00000290091, AC092171.4, SNX13, ENSG00000279048, ITGB8, LOC128966558, FKBP14, ENSG00000196295, TTC4P1,
HUS1, ENSG00000288525, ENSG00000289015, STAG3L4, ENSG00000237754, STYXL1, MDH2, ENSG00000289059, NIPA2P1, GATAD1, TMBIM7P, SGCE, ZNF394, ZNF3, TRAPPC14, ZCWPW1, MEPCE, FAM185A, AC105052.5, CBLL1, CBLL1-AS1, PNPLA8, DNAJB9, THAP5, ZNF277,
ASB15, GRM8-AS1, PLXNA4, EXOC4, AKR1B10, ENSG00000290805, RNU6-1154P, OR2A5, AC006974.1, EZH2, KRABD3, ZNF862, SMARCD3, PRKAG2, AC087269.3, LOC124900259, ENSG00000233609, MIR124-1HG, CTSB, MIR3926-1, MIR3926-2, PSD3-AS1, LOC124900256, PIWIL2, ENSG00000254064,
ENSG00000253567, ENSG00000285601, SLC20A2, ENSG00000274310, AC069133.1, MIR124-2, ADHFE1, ENSG00000285791, AC009879.4, VCPIP1, C8orf44-SGK3, PPP1R42, AC100782.1, LINC01111, ENSG00000276673, WWP1, MIR7705, FZD6, LOC105369147, LOC101927413, WASHC5-AS1, AC083843.2, GFUS, ZNG1A, RIC1,
INCR1, BRD10, MIR4665, ENSG00000288876, NFIB-AS1, SAXO1, RRAGA, GLRX3P1, NOP56P2, ARHGEF39, NMRK1, CENPP, NOL8, IPPK, AL161729.1, NR4A3, SLC44A1, RNA5SP292, ECPAS, WDR31, ENSG00000234692, RN7SKP125, MRRF, PTGS1, NR6A1,
ZBTB34, ENSG00000223478, SPOUT1, MIGA2, FIBCD1, RPL7A, AL592301.1, ENSG00000231211, ENSG00000289068, ENSG00000289245, CLCN5, WNK3, UBQLN2, ENSG00000196933, TNMD, ARMCX5, ARMCX5-GPRASP2, ALG13, SLC25A5-AS1, ENSG00000101883, NKAPP1, AC002377.1, AL139234.1, ZNF449, ZNF75D,
ENSG00000274579, MECP2, SPRY3, AC006157.1, ACOT7, ERRFI1, MTOR-AS1, RNU5E-4P, ENSG00000235084, ENSG00000290122, ENSG00000237200, ID3, ZNF593, C1orf232, RPS6KA1, IFI6, RPA2, AL360012.1, RNU11, PHC2, TMEM35B, ENSG00000284773, MAP7D1, LSM10, MACF1,
ENSG00000213172, MIR6079, AKR1A1, ENSG00000237130, FYB2, RNU6-1177P, WLS, RABGGTB, SNORD45C, RNU7-8P, TTLL7, CCDC18, LAMTOR5, DDX20, LOC101928718, IGSF3, ENSG00000290121, RNVU1-2A, AL590133.1, ZNF687-AS1, S100A4, FLAD1, RUSC1, RUSC1-AS1, IGSF9,
PIGM, PPOX, ENSG00000290115, GPR161, RPS26P12, FAM20B, TOR3A, AL162431.1, TPR, ODR4, ASPM, TNNI1, SYT2, RABIF, ENSG00000226330, NUCKS1, SLC41A1, ENSG00000286619, ENSG00000285417, ENSG00000287008, DUSP10, DISP1, C1orf35, EGLN1, EDARADD,
MTR, FH, AL662889.1, ENSG00000233990, NUDT5, AL157392.4, MEIG1, LINC02643, AL157831.2, AL355376.1, SVIL, ENSG00000226386, RASSF4, TMEM72-AS1, AL353801.3, SGMS1, CCDC6, SIRT1, DDIT4, DDIT4-AS1, ENSG00000280166, P4HA1, TMEM254, SHLD2, IFIT3,
KIF20B, TM9SF3, MIR607, LCOR, NDUFB8, ENSG00000255339, PDCD11, ATP5MK, ZDHHC6, VTI1A, NHLRC2, DCLRE1A, ATE1, AL731577.1, ENSG00000283141, MRPL17, STK33, IPO7, PTH, ENSG00000255035, ENSG00000256361, LGR4, ENSG00000254489, AC009656.1, HNRNPKP3,
ENSG00000244313, MED19, TMX2, TMX2-CTNND1, STX3, AP000640.1, ENSG00000289268, DRAP1, C11orf68, SF3B2, RPL31P46, RNA5SP344, RAB30-DT, SLC36A4, MED17, ENSG00000280167, ENSG00000255336, RAB39A, ACAT1, AP002433.1, ZW10, RBM7, C11orf71, ENSG00000255663, BACE1,
RN7SL828P, AP001267.4, CENATAC, ENSG00000289391, CHEK1, DDX25, PUS3, LINC02098, ACAD8, THYN1, NCAPD2, MRPL51, ATN1, EMG1, PHB2, ENSG00000290146, AC006581.2, OLR1, CREBL2, CDKN1B, LINC01559, RNA5SP353, AEBP2, LINC02955, LMNTD1,
RASSF8-AS1, AC009509.2, ENSG00000257643, ALG10, CPNE8, ENSG00000257718, ENSG00000270273, TWF1, ENSG00000289229, MIR148B, IKZF4, NABP2, MIR6074, LINC02421, AC090503.2, CSRP2, AC124784.1, ACSS3, MGAT4C, ATP2B1, SOCS2, SOCS2-AS1, CRADD-AS1, METAP2, SCYL2,
DEPDC4, AC026108.2, ENSG00000257119, ABTB3, FICD, LINC01498, ANAPC7, VHRT, BRAP, ACAD10, LINC00934, RN7SKP197, GCN1, DIABLO, ENSG00000289831, VPS37B, BRI3BP, ENSG00000280117, AC122688.5, MICU2, USP12, MTIF3, ENSG00000289827, LINC00427, AL353648.1,
XTBD1P3, ENSG00000273612, MIR4703, RPL12P34, AL353660.1, MYCBP2, LOC127898562, LINC00397, ENSG00000287635, TM9SF2, ATP11A, ANG, TRAJ54, TRAJ53, C14orf93, PSME1, BAZ1A-AS1, BAZ1A, PPP2R3C, PRORP, ENSG00000258790, NFKBIA, SEC23A, SEC23A-AS1, RN7SL2,
AL627171.1, ENSG00000282885, RN7SL452P, DDHD1, DDHD1-DT, CGRRF1, TMEM260, ACTR10, ENSG00000258656, LOC124900352, ENSG00000261242, ESR2, ENSG00000133961, ENSG00000258552, ENSG00000258675, FLRT2, AL135746.1, AL136501.1, ZC3H14, FOXN3, ENSG00000287111, MEG3, ENSG00000291258, AC009268.2, EMC4,
LOC105370769, AC078909.1, AC020658.5, PLA2G4E, CDAN1, FBN1, FBN1-DT, ATP8B4, RNA5SP395, RN7SL568P, DDX18P2, RORA, C2CD4A, SNX22, RPL17P39, AC064799.2, ENSG00000261281, ENSG00000260103, IMP3, LOC124900361, AGBL1, ENSG00000261077, ABHD2, AC013565.3, AC021422.1,
ENSG00000289017, RGMA, AC022819.1, ADAMTS17, FAM138E, DDX11L10, MIR6126, CARHSP1, RN7SL493P, MTCO3P24, MTATP6P24, MTND3P13, RBBP6, ATP2A1, ATP2A1-AS1, KIF22, FBRS, ENSG00000261047, TOX3, ENSG00000283304, CDH11, CIAO2B, CES2, PLA2G15, RNU7-90P,
PSMD7, ENSG00000291051, AC106743.1, KCNG4, USP10, GUCY2D, AC087501.4, CFAP52, ENSG00000277108, AC007952.4, SNORD3D, RPS2P46, RPL17P43, RN7SL426P, KSR1, AC010761.4, BLMH, AC011840.3, ENSG00000279431, AC079336.3, SMARCE1, AC073508.3, LINC00974, COASY, PSMC3IP,
AC067852.5, ENSG00000280183, RNU6-971P, CRHR1, KANSL1, GOSR2, ENSG00000261886, ENSG00000262633, ENSG00000263798, SPOP, SLC35B1, AC015795.1, SAMD14, ENSG00000279792, CACNA1G, AC007638.1, MTMR4, ENSG00000289147, ENSG00000227036, AC064805.1, SUMO2, ENSG00000265342, RHBDF2, SEPTIN9-DT, USP36,
AC139530.1, ENSG00000262660, MRPL12, ARHGDIA, GNAL, AP005137.2, AC007996.1, TTR, ZSCAN30, ZNF271P, AC011815.1, ENSG00000286328, SYT4, AC105227.1, MEX3C, LOC124900406, PHLPP1, AC026585.1, RTTN, LOC105372180, AC116003.3, LOC105372244, CAMSAP3, TIMM44, AC010336.8,
LDLR, ZNF433, WDR83OS, ENSG00000269590, DAND5, TPM4, CALR3, NXNL1, ENSG00000269035, ENSG00000213999, RPL9P32, AC008507.4, ZNF536, LSM14A, ZNF146, ZNF565, ZFP82, EID2B, AC011500.3, PLD3, ITPKC, COQ8B, DMAC2, ENSG00000268643, ZNF112,
ENSG00000267188, ZNF229, ERCC1, IRF2BP1, AP2S1, CABP5, BAX, ZNF615, ZNF480, LENG8-AS1, ISOC2, ZNF579, ZNF524, ZNF551, ENSG00000269026, ZNF587B, ZNF606, ZNF606-AS1, ID2-AS1, AC093904.1, GRHL1, PDIA6, RNU6-1081P, NBAS, MYCN,
MYCNOS, RAD51AP2, RPS13P4, LOC124900541, RAB10, SNX17, FNDC4, SUPT7L, SLC4A1AP, RNA5SP89, CLIP4, RNU6-647P, AC079352.1, AC018693.1, RN7SKP66, EPCAM, ENSG00000234690, ACYP2, ENSG00000289247, OTX1, ENSG00000260101, AFTPH, ENSG00000232046, APLF, FBXO48,
LOC102724497, HK2-DT, ENSG00000225933, TMEM127, AC021188.1, ACTR1B, LOC124900516, MITD1, MRPL30, PDCL3, AC016738.1, MRPS9, NCK2, MTND5P23, AC097532.1, LRP1B, SFXN4P1, ENSG00000273537, ENSG00000277444, TEX41, MTND2P20, MTCO1P45, LOC107985953, CCDC148-AS1, PSMD14-DT,
AC019197.1, STK39, DYNC1I2, CDCA7, DUSP19, OSGEPL1-AS1, LINC01877, CLK1, ABI2, TNP1, GMPPA, AC093843.1, RHBDD1, ENSG00000290086, AGFG1, LINC00471, COPS7B, USP40, HDAC4-AS2, DTYMK, ENSG00000233806, ZCCHC3, BTBD3, SEC23B, AL049648.1,
RN7SL607P, HM13-AS1, ITCH, ENSG00000234274, MANBAL, RPL23AP81, ENSG00000272407, SERINC3, AL021578.1, ZNF335, DPM1, MOCS3, ZNF217, MTG2, ENSG00000289537, RNU1-134P, MAP3K7CL, ENSG00000223799, IL10RB, AP000696.3, DYRK1A, PCP4, NDUFV3, MTCYBP21, C21orf58,
PCNT, AP000547.3, ENSG00000253481, UFD1-AS1, C22orf39, CLDN5, DGCR8, CHCHD10, SNRPD3, GGT1, ZNRF3-AS1, PRR14L, FBXO7, EIF3D, RNU6-495P, PMM1, TCF20, EFCAB6, EFCAB6-DT, PNPLA5, GTSE1, GTSE1-DT, ENSG00000275981, ENSG00000290044, ENSG00000228956,
SGO1, LRRC3B, ENSG00000225386, RBMS3-AS3, DYNC1LI1, RFC3P1, ACAA1, KIF9, ELP6, CCDC51, TMA7, MIR425, MIR191, CCDC71, PDHA1P1, CFAP20DC-AS1, SNRPB2P1, OR5K1, AC091212.1, PCNP, RPL24, ENSG00000244119, GTPBP8, AC074044.1, NAA50,
IGSF11, RNA5SP137, ISY1, ISY1-RAB43, ENSG00000288996, HLTF, HLTF-AS1, AC117386.1, ENSG00000289086, TSC22D2, ARHGEF26, ARHGEF26-AS1, CCNL1, LINC02068, AC068759.1, LOC124906348, ENSG00000233885, ENSG00000290021, LPP, ENSG00000225473, LINC02026, RPL17P18, PDE6B, TMEM128, ENSG00000289032,
LOC105369250, FAM86MP, AC105916.1, EVA1CP1, RNU7-126P, RN7SL101P, KLHL5, ATP8A1, RASL11B, CLOCK, ENSG00000280285, MTCO3P27, ANKRD17-DT, PARM1-AS1, CCNI, ENSG00000289496, MRPL1, SEC31A, CDS1, FAM13A, LOC105377329, EIF4E, AIMP1, AC107071.1, SEC24B-AS1,
CASP6, LINC02945, FAT4, PLK4, SCOC, ENSG00000196951, CLGN, ENSG00000289314, ENSG00000279845, NPY2R, ENSG00000250538, PPID, AC080079.2, ENSG00000289249, RPL5P11, ING2-DT, PRIMPOL, ACSL1, NDUFS6, MRPL36, AC012640.1, LINC01513, DNAH5-AS1, TARS1, ENSG00000249572,
CPLANE1, CPLANE1-AS1, WDR70, DAB2, ENSG00000289699, PRKAA1, ENSG00000288911, NIM1K, ENSG00000248475, DEPDC1B, ENSG00000287434, SREK1, AC025442.1, ENSG00000253536, AC108482.1, ENSG00000251552, MEF2C-AS1, NR2F1-AS1, SKIC3, LINC00491, SRP19, KCNN2, RNU2-49P, PPIC, ENSG00000249996,
AC016556.1, ENSG00000249112, MARCHF3, VDAC1, AC008608.2, TRPC7-AS2, MIR874, NPY6R, REEP2, SIL1, CYSTM1, NDST1, PTTG1, MAT2B, KIAA1191, NOP16, HIGD2A, UNC5A, ENSG00000250999, RIPK1, ENSG00000272277, LINC02525, RNU6-645P, BTN2A2, H2BC15,
GTF2H4, ENSG00000288473, SFTA2, ENSG00000233529, VARS1, SKIC2, NELFE, ENSG00000187762, MIR7111, NFYA, OARD1, ENSG00000289216, RPL7L1, KLHDC3, MEA1, CUL9, ENSG00000291036, LOC105377848, CDC50A, TMEM30A-DT, ELOVL4, SYNCRIP, LOC124901355, EEF1GP6, USP45,
PREP, ENSG00000272476, AMD1, ENSG00000216663, DSE, ZUP1, RNU6-194P, RPL17P23, RN7SL408P, RNU6-1222P, UST, SERAC1, GTF2H5, SFT2D1, LOC100289495, FAM20C, ENSG00000249852, UNCX, BRAT1, ENSG00000235944, ENSG00000291099, ENSG00000233108, AC073333.1, LOC101927609, ENSG00000283321,
MIR1302-6, AC003093.1, OSBPL3, AC006960.3, TRG-AS1, TRGV5P, SUGCT-AS1, TNS3, MIR4283-2, ZNF138, ENSG00000229886, ASL, LOC100996437, MLXIPL, SEMA3D, ENSG00000105793, ENSG00000280440, AC002458.1, ZKSCAN5, CYP3A5, RELN, NAMPT-AS1, LAMB1, LOC128031837, ENSG00000288640,
GPR85, CAV1, TSPAN12, FEZF1, FEZF1-AS1, LOC105375483, IMPDH1, ENSG00000238072, ZC3HC1, AC007938.2, CNOT4, TBXAS1, RNY4, REPIN1, ENSG00000290095, AC069185.1, TRMT9B, VPS37A, CNOT7, RHOBTB2, ENSG00000251203, MIR3622B, BRF2, ENSG00000289853, TCEA1,
MRPL15, GGH, TTPA, BHLHE22-AS1, MSC-AS1, KCNB2, JPH1, PEX2, ENSG00000288756, FABP12, ENSG00000254212, OSGIN2, RNU6-925P, CALB1, NECAB1, OTUD6B, OTUD6B-AS1, UQCRB, UQCRB-AS1, LAPTM4B, ZNF706, MIR3610, DERL1, ZNF572, RNU6-442P,
ENSG00000250563, PCAT2, KCNQ3, JRK, PUM3, ENSG00000289552, GLIS3, ERMP1, TYRP1, MIR31HG, ENSG00000215221, AL445623.1, LOC101929563, IFT74, IFT74-AS1, FANCG, TLN1, AL512604.3, EBLN3P, SHB, OSTF1, C9orf153, AL772337.2, ENSG00000285907, LINC01508,
ALOX15P2, ERCC6L2-AS1, ERCC6L2, ENSG00000277465, ENSG00000289079, RNU6-1039P, BRINP1, MEGF9, ENSG00000279137, LRRC8A, KYAT1, ABL1, AL157938.4, ENSG00000285287, BRD3, OLFM1, KCNT1, GPSM1, PLCXD1, ENSG00000230249, VEGFD, KLHL15, ENSG00000223391, RDXP3, ELK1,
ENSG00000213684, TAF7L, CUL4B, XIAP, ENSG00000224908, ZFY, KDM5D, KDM5D-DT, MRPL20, GNB1-DT, TMEM52, TMEM274P, ENSG00000230337, ALDH4A1, ENSG00000236073, RPL11, AHDC1, PPP1R8, ENSG00000286433, MED18, SNORD99, SNHG12, SNORA16A, TMEM39B, AL445248.1,
S100PBP, YARS1, RPL18AP4, AK2, RNA5SP43, AL442071.2, PABPC4, ENSG00000233118, FOXJ3, PPIH, NSUN4, NENFP1, AC104170.2, OSBPL9, BTF3L4, LINC01753, AL353681.1, ENSG00000238242, ATG4C, AC105271.1, SAMD13, AL121989.1, GBP1, TMED5, BCAR3,
MIR760, AL049796.1, ALG14, MIR137HG, SLC35A3, AC118553.1, ENSG00000283761, ENSG00000230287, AL355990.2, LAMTOR5-AS1, KCND3-AS1, LRIG2, LRIG2-DT, CSDE1, LINC01525, SPAG17, LOC105378930, GPHRA, NBPF25P, HJV, RNVU1-21, MIR5087, H3C13, H2AC20, H2BC21,
SNX27, RAB13, ENSG00000285641, RPS27, PMF1, PMF1-BGLAP, ENSG00000289593, HAPLN2, MRPL24, CD1D, UAP1, RGS4, ALDH9A1, ENSG00000215838, LINC00626, FMO3, ENSG00000230124, ENSG00000271269, FDPSP1, ENSG00000223396, ADIPOR1, TMEM183A, ATP2B4, ENSG00000227417, AVPR1B,
RNU5A-8P, LYPLAL1, LYPLAL1-DT, ZNF678, FAM89A, MAP3K21, AL360006.1, AL161640.2, EXO1, ENSG00000288723, AL591686.1, RPL35AP6, ZNF496-DT, ENSG00000289728, ENSG00000270427, LOC105376387, VIM-AS1, AL158211.3, THNSL1, LINC01516, LINC02652, ZEB1, ZEB1-AS1, CCDC7, ENSG00000286409,
ZNF33B, LOC105378268, MAPK8, ENSG00000279822, ENSG00000285958, LOC124902439, ENSG00000228065, RNU6-1250P, ENSG00000213025, HK1, COL13A1, MICU1, AC073389.3, POLR3A, PPIF, ZCCHC24, AL512662.2, ENSG00000229616, SLC16A12, AL157400.3, ENSG00000237417, ENSG00000270099, ENTPD1-AS1, AL355490.2, SLC25A28,
OLMALINC, ARL3, SFXN2, PTGES3P5, ADD3, SMNDC1, PLEKHS1, LOC101927692, BCCIP, DPYSL4, RPLP2, TUB, FAR1, MRGPRX4, NAV2-AS4, SLC6A5, ENSG00000254456, ANO3, ENSG00000254819, AL137804.1, CSTF3, CSTF3-DT, ENSG00000246250, TRIM64C, TRIM51,
OR5I1, SERPING1, PATL1, PRPF19, ENSG00000257052, POLR2G, RELA, RELA-DT, AP5B1, SART1, MIR3163, AP001885.3, ACY3, NDUFS8, GLTC1, TPCN2, AP001271.1, RPS3, SNORD15A, ENSG00000255234, ENSG00000288809, TYR, FAT3, ENSG00000279684, PANX1,
CWC15, KDM4D, ARHGAP42, ARHGAP42-AS1, TMEM123, TMEM123-DT, LOC124902744, ATM, ALG9, NCAM1, TMEM25, TTC36-AS1, ABCG4, NECTIN1, ARHGEF12, RNU6-256P, TMEM218, ENSG00000289631, ST3GAL4, KIRREL3-AS3, LOC101929473, AP003500.1, ADAMTS15, ENSG00000255155, NTM,
RNU6ATAC12P, ENSG00000256837, LINC02371, RNU6-1315P, NOP2, MIR200CHG, ZNF705A, ENSG00000256155, SMIM10L1, AC134349.1, GPR19, EMP1, WBP11, C12orf60, AC007655.2, ENSG00000255727, RN7SL459P, KRAS, BCDIN3D, AQP5-AS1, ACVR1B, SPRYD3, HOXC9, HOXC-AS1, TAC3,
GIHCG, AC025576.2, KICS2, ENSG00000243024, RPSAP52, CAPS2, ENSG00000257839, PAWR, PPP1R12A, PPP1R12A-AS1, AC090679.2, TMTC3, CEP290, ATP2B1-AS1, AC073655.1, FGD6, ANKS1B, AC078916.1, ACTR6, NR1H4, UTP20, NFYB, ALDH1L2, SART3, SVOP,
ENSG00000279630, CFAP73, RPL36P15, AC083806.2, RNU4-2, COX6A1, ENSG00000111780, AC063943.1, COQ5, ENSG00000280138, CDK2AP1, ATP6V0A2, ENSG00000279087, IFT88, LOC105370103, SACS, RNY1P1, ENSG00000215049, ENSG00000228825, FREM2, ENSG00000225221, DNAJC15, TSC22D1, ENSG00000225727, RN7SL700P,
MLNR, EBPL, ENSG00000289894, RNU6-65P, ENSG00000275071, RNU7-88P, PCDH9, AL158064.1, GPC5-AS1, MIR3170, RPL7L1P12, UBAC2, ENSG00000280734, ZIC5, ENSG00000234354, AL162574.1, ENSG00000223617, F10-AS2, RNF212B, PABPN1, CMTM5, ENSG00000273618, STRN3, HECTD1, ZFAND2AP2,
ENSG00000290393, MBIP, AL132857.1, SLC25A21, SLC25A21-AS1, MIPOL1, FKBP3, FANCM, RNA5SP385, ENSG00000258503, AL365295.2, RPL36AP1, PCNX4, PCNX4-DT, CDC50B, ZBTB25, CCDC177, AC005225.2, AL096869.3, LYSET, MOAP1, ENSG00000259066, OTUB2, PAPOLA, ENSG00000260806,
RNU6-91P, CCDC85C, AL583810.3, AC144833.1, GOLGA8A, ENSG00000259397, CDIN1, OIP5-AS1, OIP5, NUSAP1, STARD9, ENSG00000260282, TUBGCP4, ZSCAN29, SORD, AC091074.2, GALK2, SCG3, ATOSA, ENSG00000259466, AC126323.5, TRIP4, SPG21, DPP8, CLN6,
ENSG00000260007, PKM, LOC105370887, LOC124900366, EDC3, LMAN1L, ENSG00000279235, TLNRD1, ENSG00000277782, SAXO2, CPEB1, RAMAC, LINC00052, ENSG00000275674, ENSG00000280048, LINC02251, ENSG00000259430, TRIDDENT, LOC105371062, ENSG00000285952, CARHSP1-DT, AC007218.3, RSL1D1, ENSG00000263307, AC010333.3,
TMC7, ENSG00000259925, VPS35L, KDM8, LOC124900376, ENSG00000252461, RABEP2, QPRT, ZNF688, AC002310.2, MIR4519, ARMC5, AC026471.1, KRABD5, ENSG00000261620, PHKB, ITFG1, AC023813.4, LOC107984901, LOC105371279, BBS2, NFATC3, NIP7, COG8, NOB1,
COG4, SF3B3, TAT-AS1, TXNL4B, AC087565.1, LOC112268165, ATMIN, GAN, AC040169.4, COX4I1, EMC8, GALNS, TRAPPC2L, CENPBD1P, AFG3L1P, SPAG7, AC004771.4, NLGN2, TMEM256, ENSG00000262481, ENSG00000263620, SLC25A35, MED9, EVPLL, FOXO3B,
ZNF286B, USP22, ALDOC, GOSR1, AC004253.2, AC022903.1, AC004223.2, 7SK, AC243829.2, LHX1-DT, MRPL45, PLXDC1, ODAD4, RPL27, ENSG00000267340, PYY, LSM12, AC003102.1, KANSL1-AS1, WNT3, AC018521.2, NFE2L1-DT, RSAD1, LUC7L3, WFIKKN2,
ENSG00000290039, RAD51C, TEX14, IGBP1C, MIR4729, PPM1D, AC005332.3, SDK2-AS1, AC125421.1, TRIM80P, LOC105371899, ENSG00000280122, SEC14L1, LINC01993, AC100791.1, TBC1D16, NPTX1, SLC25A10, AC024361.1, MYL12B, MYL12-AS1, AP001025.1, LINC00667, AP001496.2, AP005202.1,
TUBB6, RNMT, MIMS1, MIB1, ZNF521, ENSG00000263862, KIAA1328, PIAS2, MBD1, ENSG00000266003, ALPK2, AC090409.1, AC090398.1, ENSG00000286296, TPGS1, LMNB2, NCLN, RAX2, AC005594.1, PTPRS, ENSG00000267952, RAB11B, MIR4999, RAB11B-AS1, PIN1-DT,
PIN1, ENSG00000167807, FDX2, ILF3-DT, SMARCA4, ENSG00000278897, ZNF844, TECR, MIR639, SMIM7, ENSG00000268790, PGLS-DT, LSM4, UBA52, ENSG00000064489, RFXANK, BORCS8, RNU6-1028P, PBX4, ZNF90, ZNF730, ENSG00000269107, ENSG00000283201, AC092329.4, ZNF675,
AC008738.1, ENSG00000289378, CEBPG, FFAR3, ZNF850, ZNF850-DT, ZNF235, ZNF296, VASP, OPA3, DACT3, DACT3-AS1, RPS11, COX6CP7, IL4I1, NUP62, ZNF432, AC010320.3, ZNF83, ZNF347, ZNF331, AC010327.5, AC010327.7, ZSCAN5A, ENSG00000268750,
ZNF417, ENSG00000269476, ZNF274, ZNF324B, AC093390.2, EIPR1, ENSG00000291325, ENSG00000236172, CIMIP5, LOC105373429, GREB1, ENSG00000214657, MYCNUT, AC018742.1, ATAD2B, UBXN2A, CENPO, MAPRE3, MAPRE3-AS1, SLC5A6, ATRAID, EIF2B4, FOSL2, FOSL2-AS1, CAPN14,
ENSG00000235064, LINC01913, CAMKMT, ENSG00000278957, ENSG00000239995, PSME4, ENSG00000289606, CFAP36, WDPCP, C1D, NFU1, PAIP2B, ZNF638, ALMS1, ENSG00000285068, TLX2, POLE4, ENSG00000230477, KDM3A, LOC105373496, KANSL3, AC108051.1, AC108868.1, IL1A, LINC02936,
AC104653.2, ENSG00000226856, LINC01101, AC062020.1, AC012508.1, LOC105373604, MTND5P29, ENSG00000284659, ENSG00000226886, ENSG00000279024, PRPF40A, ITGB6, LINC02478, DLX2, DLX2-DT, PDE11A, RNU5E-9P, ENSG00000234595, ITGAV, AC020719.1, AC080075.1, RNU6-474P, NDUFS1, FZD5, PTH2R,
KANSL1L, MREG, SPEG, EPHA4, AC079834.2, FARSB, ACSL3, AC073641.1, ENSG00000289265, TM4SF20, RPL17P14, TRIP12, ENSG00000283451, HDLBP, SEPTIN2, ZNF343, ENSG00000289183, PRND, SEL1L2, KAT14, NAPB, E2F1, ENSG00000289720, MIR644A, RNU6-1018P,
IFT52, Z98752.4, AL031666.3, ENSG00000289848, DDX27, ZFAS1, SNORD12C, ENSG00000274760, LINC01275, MIR4756, AL365229.1, DNAJC5, MYT1, RWDD2B, CLDN8, KRTAP19-8, DONSON, SLC5A3, MRPS6, ENSG00000272657, LINC00334, UFD1, CDC45, ENSG00000233720, ZNF280B
